Organism: Homo sapiens
Source: DGIdb

Targets (9):
- CHRNB4 (cholinergic receptor nicotinic beta 4 subunit): TdgClinicalTrial
- ZBTB4 (zinc finger and BTB domain containing 4): PharmGKB
- HYKK (hydroxylysine kinase): PharmGKB
- CHRNA3 (cholinergic receptor nicotinic alpha 3 subunit): agonist; GuideToPharmacology, TdgClinicalTrial
- CHRNB1 (cholinergic receptor nicotinic beta 1 subunit): PharmGKB
- CHRNA4 (cholinergic receptor nicotinic alpha 4 subunit): agonist; ChEMBL, GuideToPharmacology, TEND, TdgClinicalTrial
- CHRFAM7A (CHRNA7 (exons 5-10) and FAM7A (exons A-E) fusion): PharmGKB
- CHRNB2 (cholinergic receptor nicotinic beta 2 subunit): agonist; ChEMBL, TdgClinicalTrial
- CHRNA7 (cholinergic receptor nicotinic alpha 7 subunit): TEND, TdgClinicalTrial

Compound: VARENICLINE
